MELAS Syndrome
Homo sapiens, DisGeNET, all sources

UMLS: C0162671
Class: Disease or Syndrome

Score 0.3 or more (22):
- MT-ND5 (mitochondrially encoded NADH dehydrogenase 5)
- MT-ND1 (mitochondrially encoded NADH dehydrogenase 1)
- MT-ND6 (mitochondrially encoded NADH dehydrogenase 6)
- MT-TS1 (mitochondrially encoded tRNA serine 1 (UCN))
- MT-TW (mitochondrially encoded tRNA tryptophan)
- MT-CO1 (mitochondrially encoded cytochrome c oxidase I)
- MT-TF (mitochondrially encoded tRNA phenylalanine)
- MT-TQ (mitochondrially encoded tRNA glutamine)
- MT-CO2 (mitochondrially encoded cytochrome c oxidase II)
- MT-CO3 (mitochondrially encoded cytochrome c oxidase III)
- MT-ND4 (mitochondrially encoded NADH dehydrogenase 4)
- MT-TL1 (mitochondrially encoded tRNA leucine 1 (UUA/G))
- MT-TS2 (mitochondrially encoded tRNA serine 2 (AGU/C))
- MT-TC (mitochondrially encoded tRNA cysteine)
- MT-TH (mitochondrially encoded tRNA histidine)
- MT-TK (mitochondrially encoded tRNA lysine)
- MT-TV (mitochondrially encoded tRNA valine)
- MT-CYB (mitochondrially encoded cytochrome b)
- SOD2 (superoxide dismutase 2)
- IL1A (interleukin 1 alpha)
- IL1B (interleukin 1 beta)
- SOD1 (superoxide dismutase 1)

Score 0.1 to 0.3 (8):
MT-ATP6, MT-TA, MT-TE, MT-TI, MT-TL2, MT-TN, MT-TP, NDUFS1

Score below 0.1, mostly text-mined (50):
POLG NPTX2 COX8A CPOX COX5A TWNK MTCO2P12 ABL2 ACTB SLC25A4 ASNS RERE CALB1 COL4A1 DDIT3 SARDH FH MTOR ATXN3 MT-ND3 NR4A2 RNR2 NDUFA1 NDUFV1 PNP
PRSS1 SDHB SORD TFAM TG TPO MTERF1 TNFSF10 TOMM20 PPARGC1A SDS FASTKD2 P2RX2 PRPF6 FGF21 MRM2 TRMU COQ8A RARS2 MAPKAP1 GFM2 OR10T2 GLIS3 MIR27B LINC01672
